Factor: AGO1 (argonaute RISC component 1) (part 2 of 6)
Species: Homo sapiens
Database: GTRD 20.06
Method: at least one ChIP-seq meta-cluster of the factor in the promoter, -1000 to +100 bp from the transcription start site

Bound genes, continued:
CCNYL6 CCNYL7 CCP110 CCPG1 CCR10 CCS CCSAP CCT2 CCT3 CCT4 CCT5 CCT6A CCT6B CCT6P1 CCT7 CCT8 CCZ1P1 CD101-AS1 CD109-AS1 CD151 CD164 CD19 CD1D CD22 CD24
CD248 CD274 CD276 CD2AP CD2BP2 CD300LD CD300LG CD320 CD33 CD37 CD40 CD46 CD47 CD55 CD59 CD6 CD63 CD63-AS1 CD68 CD72 CD79B CD80 CD81 CD81-AS1 CD82
CD8A CD9 CD93 CD99 CD99L2 CD99P1 CDA CDADC1 CDAN1 CDC14A CDC14B CDC16 CDC20 CDC20-DT CDC23 CDC25A CDC25B CDC25C CDC26 CDC27 CDC34 CDC37 CDC37L1 CDC37L1-DT CDC40
CDC42 CDC42BPA CDC42BPB CDC42BPG CDC42EP1 CDC42EP2 CDC42EP4 CDC42SE1 CDC42SE2 CDC45 CDC50A CDC6 CDC7 CDC73 CDCA2 CDCA3 CDCA4 CDCA5 CDCA7 CDCA7L CDCA8 CDCP2 CDH1 CDH10 CDH11
CDH13-AS2 CDH15 CDH18 CDH2 CDH22 CDH24 CDH26 CDH3 CDH3-AS1 CDH5 CDH6 CDH8 CDHR1 CDHR2 CDHR3 CDHR5 CDIN1 CDIP1 CDIPT CDIPTOSP CDK1 CDK10 CDK11A CDK11B CDK12
CDK13 CDK16 CDK17 CDK18 CDK19 CDK2 CDK20 CDK2AP1 CDK2AP2 CDK3 CDK4 CDK5 CDK5R1 CDK5R2 CDK5RAP1 CDK5RAP2 CDK5RAP3 CDK6 CDK6-AS1 CDK7 CDK8 CDK9 CDKL1 CDKL3 CDKL5
CDKN1A CDKN1B CDKN1C CDKN2A CDKN2AIP CDKN2C CDKN2D CDKN3 CDNF CDO1 CDPF1 CDR2 CDR2-DT CDR2L CDRT15P3 CDS1 CDT1 CDV3 CDYL CDYL-AS1 CEACAM16-AS1 CEACAM19 CEACAM7 CEBPA CEBPA-DT
CEBPB CEBPB-AS1 CEBPE CEBPG CEBPZ CEBPZOS CECR2 CELA3A CELF1 CELF3 CELF4 CELF6 CELSR1 CELSR3 CEMIP2 CEMP1 CENATAC CEND1 CENPA CENPB CENPBD1P CENPC CENPCP1 CENPE CENPF
CENPH CENPK CENPL CENPM CENPN CENPO CENPP CENPQ CENPS CENPS-CORT CENPT CENPU CENPV CENPW CENPX CEP104 CEP112 CEP120 CEP126 CEP128 CEP131 CEP135 CEP15 CEP152 CEP162
CEP164 CEP170 CEP170B CEP19 CEP192 CEP192P1 CEP20 CEP250 CEP295 CEP295NL CEP350 CEP41 CEP43 CEP44 CEP55 CEP57 CEP57L1 CEP63 CEP68 CEP70 CEP72 CEP76 CEP78 CEP83 CEP83-DT
CEP85 CEP89 CEP95 CEPT1 CERCAM CERK CERKL CERS1 CERS2 CERS4 CERS6 CERT1 CES2 CES3 CES5A CETN2 CETN3 CETN3-AS1 CETP CFAP119 CFAP144 CFAP157 CFAP161 CFAP184 CFAP20
CFAP206 CFAP20DC CFAP210 CFAP221 CFAP251 CFAP263 CFAP276 CFAP298 CFAP298-TCP10L CFAP300 CFAP36 CFAP410 CFAP418 CFAP43 CFAP44 CFAP46 CFAP52 CFAP53 CFAP54 CFAP57 CFAP58 CFAP58-DT CFAP61 CFAP65 CFAP65-AS1
CFAP68 CFAP69 CFAP73 CFAP74 CFAP91 CFAP96 CFAP97 CFAP99 CFB CFD CFDP1 CFH CFL1 CFL1P1 CFL2 CFLAR CGB1 CGB7 CGGBP1 CGN CGNL1 CGREF1 CGRRF1 CH25H CHAC1
CHAC2 CHADL CHAF1A CHAF1B CHAT CHCHD1 CHCHD10 CHCHD2 CHCHD3 CHCHD4 CHCHD5 CHCHD6 CHCHD7 CHCT1 CHD1 CHD1L CHD2 CHD3 CHD4 CHD5 CHD6 CHD7 CHD8 CHD9 CHDH
CHEK1 CHEK2 CHEK2P2 CHERP CHFR CHGA CHGB CHIC2 CHID1 CHIT1 CHKA CHKB CHKB-CPT1B CHKB-DT CHLSN CHML CHMP1A CHMP1B CHMP2A CHMP2B CHMP3 CHMP4A CHMP4B CHMP4C CHMP5
CHMP6 CHMP7 CHN1 CHN2 CHODL CHP1 CHPF CHPF2 CHPT1 CHRAC1 CHRD CHRM4 CHRNA2 CHRNA3 CHRNA4 CHRNA5 CHRNA7 CHRNB1 CHRNB2 CHRNB4 CHRNE CHROMR CHST10 CHST11 CHST12
CHST13 CHST14 CHST15 CHST2 CHST3 CHST5 CHST6 CHST7 CHSY1 CHTF18 CHTF8 CHTOP CIAO1 CIAO2B CIAO3 CIAPIN1 CIART CIB1 CIB2 CIBAR1 CIBAR1-DT CIC CIDEB CIDECP1 CIITA
CILK1 CILP2 CIMAP1B CIMAP2 CIMAP3 CIMIP1 CIMIP2A CIMIP2C CIMIP5 CIMIP6 CINP CIP2A CIPC CIRBP CIRBP-AS1 CIRSR CISD1 CISD2 CISD3 CISH CISTR CIT CITED1 CITED2 CITED4
CIZ1 CKAP2 CKAP2-DT CKAP2L CKAP4 CKAP5 CKB CKLF CKLF-CMTM1 CKM CKMT2-AS1 CKS2 CLASP1 CLASP2 CLASRP CLBA1 CLCC1 CLCF1 CLCN2 CLCN3 CLCN5 CLCN6 CLCN7 CLCNKA CLDN1
CLDN11 CLDN15 CLDN16 CLDN19 CLDN23 CLDN25 CLDN5 CLDN6 CLDN7 CLDN9 CLDND1 CLDND1-AS1 CLDND2 CLEC16A CLEC1A CLEC2L CLEC3B CLEC4OP CLHC1 CLIC1 CLIC3 CLIC4 CLIC5 CLINT1 CLIP2
CLIP3 CLK1 CLK2 CLK3 CLK4 CLMB CLMN CLN3 CLN5 CLN6 CLN8 CLN8-AS1 CLNS1A CLOCK CLP1 CLPB CLPP CLPSL1 CLPTM1 CLPTM1L CLPX CLSTN1 CLSTN3 CLTA CLTB
CLTC CLTCL1 CLU CLUH CLUHP3 CLUL1 CLVS2 CLYBL CMBL CMC1 CMC2 CMIP CMPK1 CMPK2 CMTM1 CMTM3 CMTM4 CMTM5 CMTM6 CMTM8 CMTR1 CMTR2 CMYA5 CNBD1 CNBD2
CNDP2 CNEP1R1 CNGA3 CNIH1 CNIH2 CNIH3 CNIH4 CNKSR1 CNMD CNN1 CNN2 CNN3 CNNM2 CNNM3 CNNM4 CNOT1 CNOT10 CNOT12 CNOT2 CNOT3 CNOT4 CNOT6L CNOT7 CNOT8 CNOT9
CNP CNPPD1 CNPY1 CNPY2 CNPY4 CNR1 CNRIP1 CNTD1 CNTLN CNTNAP1 CNTNAP2 CNTRL CNTROB COA1 COA3 COA4 COA5 COA6 COA6-AS1 COA7 COA8 COASY COBL COBLL1 COCH
COCH-AS1 COG1 COG2 COG3 COG4 COG5 COG6 COG7 COG8 COIL COL11A2 COL12A1 COL13A1 COL16A1 COL18A1 COL19A1 COL1A1 COL20A1 COL21A1 COL26A1 COL27A1 COL2A1 COL3A1 COL4A1 COL4A3
COL4A4 COL6A2 COL6A3 COL6A4P1 COL7A1 COL8A1 COL9A1 COL9A2 COL9A3 COLCA1 COLEC11 COLGALT1 COLQ COMMD1 COMMD10 COMMD2 COMMD3 COMMD3-BMI1 COMMD4 COMMD5 COMMD6 COMMD7 COMMD8 COMMD9 COMT
COMTD1 COPA COPB1 COPB2 COPB2-DT COPE COPG1 COPG2 COPRS COPS3 COPS4 COPS5 COPS6 COPS7A COPS7B COPS8 COPS8-DT COPS9 COPZ1 COPZ2 COQ10A COQ2 COQ3 COQ4 COQ5
COQ6 COQ7 COQ7-DT COQ8A COQ8B COQ9 CORIN CORO1A CORO1B CORO1C CORO2A CORO2B CORO6 CORO7 CORO7-PAM16 COSMOC COTL1 COX10 COX10-DT COX11 COX14 COX15 COX17 COX18 COX19
COX20 COX4I1 COX4I2 COX5A COX5B COX6A1 COX6A2 COX6B1 COX6B2 COX6C COX7A1 COX7A2L COX7C COX8A COX8CP1 COXFA4 COXFA4L2 COXFA4L3 CPA1 CPAMD8 CPAP CPB2-AS1 CPD CPEB2 CPEB2-DT
CPEB3 CPEB4 CPLANE1 CPLANE2 CPLX1 CPLX2 CPM CPN1 CPN2 CPNE1 CPNE2 CPNE3 CPNE5 CPNE7 CPNE8 CPOX CPPED1 CPQ CPSF1 CPSF2 CPSF3 CPSF4 CPSF4L CPSF6 CPSF7
CPT1A CPT1B CPT1C CPT2 CPTP CPVL CPZ CR1 CR2 CR382287.2 CR559946.2 CRABP2 CRACD CRACDL CRACR2A CRACR2B CRADD CRAMP1 CRAT CRB2 CRB3 CRBN CRCP CREB1 CREB3L1
CREB3L2 CREB3L4 CREBBP CREBL2 CREBRF CREBZF CREG2 CRELD1 CRELD2 CREM CRHR1 CRHR2 CRIM1 CRIM1-DT CRIP1 CRIP2 CRIP3 CRIPT CRISPLD1 CRISPLD2 CRK CRKL CRLF1 CRLF3 CRLS1
CRNKL1 CROCC CROCC2 CROCCP2 CROCCP3 CROT CRPPA CRTAP CRTC1 CRTC2 CRTC3 CRTC3-AS1 CRY2 CRYBA2 CRYBB2P1 CRYBG1 CRYBG2 CRYBG3 CRYGD CRYM CRYZ CRYZL1 CRYZL2P CRYZL2P-SEC16B CS
CSAD CSDC2 CSDE1 CSE1L CSE1L-DT CSF1R CSF2 CSF3R CSGALNACT1 CSGALNACT2 CSGALNACT2-DT CSH2 CSK CSKMT CSMD2 CSNK1A1 CSNK1A1L CSNK1D CSNK1E CSNK1G1 CSNK1G2 CSNK1G2-AS1 CSNK1G3 CSNK2A1 CSNK2A2
CSNK2B CSPG4 CSPG5 CSPP1 CSRNP2 CSRP1 CSRP1-AS1 CSRP2 CST2 CSTB CSTF1 CSTF2 CSTF3 CSTF3-DT CSTPP1 CT62 CT66 CT70 CT75 CT83 CTAGE12P CTAGE13P CTAGE7P CTBP1 CTBP1-AS
CTBP1-DT CTBP2 CTBS CTC1 CTCF CTCFL CTDNEP1 CTDP1 CTDSP1 CTDSP2 CTDSPL CTDSPL2 CTF1 CTF2P CTH CTHRC1 CTIF CTNNA1 CTNNA1-AS1 CTNNA2 CTNNAL1 CTNNB1 CTNNBIP1 CTNNBL1 CTNND1
CTNND2 CTPS1 CTPS2 CTR9 CTRB2 CTSA CTSB CTSC CTSD CTSF CTSH CTSL CTSV CTSW CTSZ CTTN CTTNBP2 CTTNBP2NL CTU1 CTU2 CTXN1 CUEDC1 CUEDC2 CUL1 CUL2
CUL3 CUL4A CUL5 CUL7 CUL9 CUTA CUTALP CUTC CUX1 CWC15 CWC25 CWC27 CX3CL1 CXADR CXCL1 CXCL11 CXCL16 CXCL2 CXCL3 CXCL6 CXCR4 CXorf38 CXorf58 CXXC1 CXXC4
CXXC5 CXXC5-AS1 CYB561 CYB561A3 CYB561D1 CYB561D2 CYB5A CYB5B CYB5D1 CYB5D2 CYB5R1 CYB5R3 CYB5R4 CYB5R5 CYBA CYBC1 CYBRD1 CYC1 CYCS CYFIP1 CYFIP2 CYGB CYKILR CYLD CYP11A1
CYP1A1 CYP21A1P CYP21A2 CYP24A1 CYP26A1 CYP26B1 CYP27A1 CYP27B1 CYP2AB1P CYP2C58P CYP2D6 CYP2E1 CYP2J2 CYP2R1 CYP2S1 CYP2T1P CYP2U1-AS1 CYP2W1 CYP39A1 CYP3A137P CYP46A1 CYP4F11 CYP4F12 CYP4F3 CYP4V2
CYP51A1 CYP51A1-AS1 CYREN CYRIB CYS1 CYSRT1 CYTH1 CYTH2 CYTH3 CYTH4 CZIB CZIB-DT D2HGDH DAAM1 DAAM2 DAB1 DAB2 DAB2IP DACT1 DACT3 DACT3-AS1 DAD1 DAG1 DAGLA DAGLB
DALRD3 DANCR DAO DAP DAP-DT DAP3 DAPK1 DAPK3 DARS1 DARS1-AS1 DARS2 DAW1 DAXX DAZAP1 DAZAP2 DAZL DBF4 DBH DBI DBIL5P DBN1 DBNDD1 DBNDD2 DBNL DBP
DBR1 DCAF1 DCAF11 DCAF12 DCAF13 DCAF15 DCAF16 DCAF17 DCAF4 DCAF5 DCAF6 DCAF7 DCAF8 DCAKD DCBLD1 DCBLD2 DCDC1 DCDC2 DCHS2 DCK DCLK3 DCLRE1B DCLRE1C DCP1A DCP1B
DCP2 DCPH1 DCPS DCTD DCTN1 DCTN2 DCTN3 DCTN4 DCTN5 DCTN6 DCTN6-DT DCTPP1 DCUN1D2 DCUN1D3 DCUN1D4 DCUN1D5 DCXR DCXR-DT DDA1 DDAH1 DDAH2 DDB1 DDB2 DDC DDHD1
DDHD1-DT DDHD2 DDI2 DDIAS DDIT3 DDIT4 DDIT4-AS1 DDN DDN-AS1 DDOST DDR1 DDX1 DDX10 DDX11 DDX11-AS1 DDX11L2 DDX11L5 DDX17 DDX18 DDX19A DDX19A-DT DDX19B DDX20 DDX21 DDX23
DDX24 DDX27 DDX31 DDX39A DDX39B DDX39B-AS1 DDX3X DDX4 DDX41 DDX42 DDX46 DDX47 DDX49 DDX5 DDX50 DDX51 DDX52 DDX54 DDX55 DDX56 DDX59 DDX6 DDX60L DEAF1 DECR1
DECR2 DEDD DEDD2 DEF6 DEF8 DEGS1 DEK DELE1 DEMA1 DENND1A DENND1B DENND1C DENND2A DENND2B DENND2D DENND3 DENND3-AS1 DENND4A DENND4B DENND4C DENND5A DENND5B DENND5B-AS1 DENND6A DENND6A-DT
DENND6B DENR DEPDC1 DEPDC1-AS1 DEPDC1B DEPDC4 DEPDC5 DEPDC7 DEPP1 DERL1 DERL2 DERL3 DESI2 DET1 DFFA DFFB DGAT1 DGAT2 DGAT2-DT DGCR10 DGCR2 DGCR6L DGCR8 DGKA DGKD
DGKE DGKG DGKH DGKI DGKQ DGKZ DGLUCY DGUOK DGUOK-AS1 DHCR24 DHCR7 DHCR7-DT DHDDS DHDH DHFR DHFR2 DHH-AS1 DHODH DHPS DHRS1 DHRS11 DHRS12 DHRS13 DHRS2 DHRS3
DHRS4 DHRS4-AS1 DHRS4L1 DHRS4L2 DHRS7 DHRS7B DHTKD1 DHX15 DHX29 DHX30 DHX32 DHX33 DHX34 DHX36 DHX37 DHX40 DHX57 DHX58 DHX8 DHX9 DIABLO DIAPH1 DIAPH2 DIAPH3 DICER1
DICER1-AS1 DIDO1 DIMT1 DIP2A DIP2C DIPK1A DIPK1B DIPK1C DIPK2A DIRAS1 DIRAS3 DIRC3 DIS3 DIS3L DIS3L-AS1 DIS3L2 DISC1 DISP2 DISP3 DIXDC1 DKK1 DKKL1 DLAT DLC1 DLD
DLEC1 DLEU2 DLG1 DLG1-AS1 DLG2 DLG3 DLG4 DLG5 DLGAP1 DLGAP1-AS5 DLGAP3 DLGAP4 DLGAP4-AS1 DLGAP5 DLK1 DLK2 DLL1 DLL3 DLL4 DLST DLX1 DLX2 DLX2-DT DLX4 DLX6
DMAC2 DMAC2L DMAP1 DMGDH DMKN DMPK DMRT1 DMRTA1 DMRTB1 DMTF1 DMTF1-AS1 DMTN DMWD DMXL1 DMXL2 DNA2 DNAAF1 DNAAF10 DNAAF11 DNAAF19 DNAAF3 DNAAF4 DNAAF4-CCPG1 DNAAF5 DNAAF6
DNAAF8 DNAAF9 DNAH10 DNAH14 DNAH17 DNAH2 DNAH3 DNAH7 DNAI1 DNAI4 DNAI7 DNAJA1 DNAJA2 DNAJA2-DT DNAJA3 DNAJB1 DNAJB11 DNAJB12 DNAJB14 DNAJB2 DNAJB3 DNAJB4 DNAJB5 DNAJB5-DT DNAJB6
DNAJB8-AS1 DNAJB9 DNAJC1 DNAJC10 DNAJC11 DNAJC13 DNAJC14 DNAJC16 DNAJC17 DNAJC18 DNAJC19 DNAJC2 DNAJC21 DNAJC22 DNAJC24 DNAJC25 DNAJC25-GNG10 DNAJC27 DNAJC27-AS1 DNAJC28 DNAJC3 DNAJC3-DT DNAJC30 DNAJC4 DNAJC5
DNAJC5G DNAJC7 DNAJC9-AS1 DNAL1 DNASE1 DNASE1L1 DNASE1L2 DNASE2 DND1 DNER DNLZ DNM1 DNM1L DNM1P47 DNM2 DNM3 DNMT1 DNMT3A DNMT3B DNPEP DNPEP-AS1 DNPH1 DNTTIP1 DNTTIP2 DOC2A
DOC2B DOCK1 DOCK2 DOCK3 DOCK4 DOCK5 DOCK6 DOCK7 DOCK7-DT DOCK8 DOCK9 DOHH DOK1 DOK3 DOK4 DOK5 DOK7 DOLPP1 DONSON DOP1A DOP1B DORIP1 DOT1L DOT1L-AS1 DPAGT1
DPCD DPEP1 DPEP3 DPF1 DPF2 DPF3 DPH1 DPH2 DPH3 DPH5 DPH5-DT DPH6 DPH6-DT DPH7 DPM1 DPM2 DPM3 DPP3 DPP4 DPP6 DPP7 DPP8 DPP9 DPP9-AS1 DPY19L1
DPY19L2 DPY19L2P1 DPY19L2P2 DPY19L2P3 DPY19L3 DPY19L3-DT DPY19L4 DPY19L4P2 DPY30 DPYSL2 DPYSL3 DPYSL4 DPYSL5 DR1 DRAM1 DRAM2 DRAP1 DRAXIN DRC1 DRC10 DRC12 DRC3 DRC4 DRC5 DRC8
DRC9 DRD4 DRG1 DRG2 DROSHA DSC2 DSCAM-AS1 DSCAML1 DSCC1 DSE DSEL-AS1 DSG2 DSN1 DSP DSP-AS1 DST DSTN DSTYK DTD1 DTD2 DTL DTNA DTNB DTNBP1 DTWD1
DTWD1P1 DTWD2 DTX1 DTX3 DTX3L DTX4 DUOX1 DUS1L DUS2 DUS3L DUS4L DUSP1 DUSP10 DUSP11 DUSP12 DUSP13B DUSP14 DUSP15 DUSP16 DUSP18 DUSP22 DUSP23 DUSP28 DUSP3 DUSP4
DUSP5 DUSP6 DUSP7 DUSP8 DUSP9 DUT DUT-AS1 DUX4L17 DUX4L18 DUX4L33 DUX4L34 DVL1 DVL2 DVL3 DXO DYDC1 DYM DYNC1H1 DYNC1I1 DYNC1I2 DYNC1LI1 DYNC1LI2-DT DYNC2H1 DYNC2I1 DYNC2I2
DYNC2LI1 DYNLL1 DYNLL2 DYNLL2-DT DYNLRB2 DYNLT1 DYNLT2 DYNLT2B DYNLT4 DYRK1A DYRK1B DYRK2 DYRK3 DYRK3-AS1 DYRK4 DYSF DZANK1 DZIP1 DZIP1L DZIP3 E2F1 E2F2 E2F3 E2F4 E2F5
E2F6 E2F7 E2F8 E4F1 EAF2 EAPP EARS2 EBAG9 EBF1 EBF2 EBF3 EBF4 EBI3 EBLN3P EBNA1BP2 EBP EBPL ECD ECE1 ECE2 ECEL1 ECH1 ECHDC1 ECHDC2 ECHDC3
ECI1 ECI1-AS1 ECI2 ECI2-DT ECSIT ECT2 ECT2L EDA EDARADD EDC3 EDC4 EDEM1 EDEM2 EDEM3 EDF1 EDIL3-DT EDN1 EDN2 EDRF1 EDRF1-DT EEA1 EED EEF1A1 EEF1A1P23 EEF1A1P25
EEF1A2 EEF1AKMT1 EEF1AKMT2 EEF1AKMT3 EEF1B2 EEF1D EEF1E1 EEF1G EEF2 EEF2K EEF2KMT EEFSEC EEIG1 EEPD1 EFCAB10 EFCAB11 EFCAB12 EFCAB13 EFCAB14 EFCAB14-AS1 EFCAB3 EFCAB5 EFCAB7 EFCC1 EFEMP2
EFHB EFHC1 EFHD1 EFL1 EFNA1 EFNA2 EFNA3 EFNA4 EFNA4-EFNA3 EFNB2 EFNB3 EFR3B EFS EFTUD2 EGFL7 EGFL8 EGFLAM EGFR EGLN1 EGLN2 EGLN3 EGR1 EGR2 EGR3 EGR4
EHBP1 EHBP1-AS1 EHBP1L1 EHD1 EHD2 EHD3 EHHADH EHMT1 EHMT2 EHMT2-AS1 EI24 EID1 EID2B EIF1 EIF1AD EIF1AX EIF1B EIF1P5 EIF2A EIF2AK1 EIF2AK3-DT EIF2AK4 EIF2AP3 EIF2B1 EIF2B2
EIF2B3 EIF2B4 EIF2B5 EIF2D EIF2S1 EIF2S2 EIF2S3 EIF3B EIF3D EIF3F EIF3G EIF3H EIF3J EIF3J-DT EIF3K EIF3KP2 EIF3L EIF3M EIF4A1 EIF4A2 EIF4A3 EIF4E EIF4E1B EIF4E2 EIF4EBP2
EIF4EBP3 EIF4ENIF1 EIF4G1 EIF4G2 EIF4G3 EIF4H EIF5 EIF5A EIF5A2 EIF5B EIF6 EIPR1 ELAC1 ELAC2 ELANE ELAPOR1 ELAVL1 ELAVL3 ELF1 ELF2 ELF3 ELF4 ELK1 ELK1P1 ELK3
ELK4 ELL ELL2 ELL3 ELMO1 ELMO2 ELMO3 ELMOD1 ELMOD2 ELN ELN-AS1 ELOA ELOA-AS1 ELOB ELOC ELOF1 ELOVL1 ELOVL2 ELOVL2-AS1 ELOVL3 ELOVL5 ELOVL7 ELP1 ELP2 ELP3
ELP5 ELP6 EMBP1 EMC1 EMC1-AS1 EMC10 EMC2 EMC3 EMC4 EMC6 EMC7 EMC8 EMC9 EME1 EME2 EMG1 EMG1-1 EMID1 EMILIN1 EMILIN2 EML1 EML2 EML3 EML4 EML6
EMP2 EMP3 EMSY EMSY-DT EMX1 EMX2 EN2 EN2-DT ENAH ENC1 ENDOD1 ENDOG ENDOV ENG ENGASE ENKD1 ENKUR ENO1 ENO1-AS1 ENO2 ENO3 ENOPH1 ENOSF1 ENOX2 ENPP1
ENPP2 ENPP3 ENPP5 ENPP7 ENPP7P10 ENSA ENSG00000004866 ENSG00000064489 ENSG00000103472 ENSG00000105793 ENSG00000105889 ENSG00000111671 ENSG00000111780 ENSG00000111850 ENSG00000115239 ENSG00000116957 ENSG00000119812 ENSG00000120709 ENSG00000123009 ENSG00000124224 ENSG00000124593 ENSG00000125514 ENSG00000125695 ENSG00000130703 ENSG00000131152
ENSG00000133961 ENSG00000137843 ENSG00000139323 ENSG00000140650 ENSG00000141858 ENSG00000141979 ENSG00000142539 ENSG00000144455 ENSG00000144785 ENSG00000145075 ENSG00000145391 ENSG00000145979 ENSG00000146521 ENSG00000148362 ENSG00000151327 ENSG00000154874 ENSG00000156273 ENSG00000157306 ENSG00000158169 ENSG00000158747 ENSG00000159216 ENSG00000159239 ENSG00000159712 ENSG00000163602 ENSG00000164053
ENSG00000164616 ENSG00000165121 ENSG00000166272 ENSG00000166848 ENSG00000167774 ENSG00000167807 ENSG00000168852 ENSG00000169075 ENSG00000169084 ENSG00000169093 ENSG00000170919 ENSG00000171570 ENSG00000171714 ENSG00000172974 ENSG00000173366 ENSG00000174680 ENSG00000174840 ENSG00000175170 ENSG00000176043 ENSG00000176124 ENSG00000176659 ENSG00000176700 ENSG00000176912 ENSG00000176933 ENSG00000176998
ENSG00000177173 ENSG00000177261 ENSG00000177418 ENSG00000177855 ENSG00000178636 ENSG00000178836 ENSG00000178882 ENSG00000179997 ENSG00000180015 ENSG00000180071 ENSG00000180385 ENSG00000180610 ENSG00000181135 ENSG00000181222 ENSG00000181741 ENSG00000182057 ENSG00000182257 ENSG00000182621 ENSG00000182625 ENSG00000182814 ENSG00000182912 ENSG00000183514 ENSG00000184012 ENSG00000184220 ENSG00000184414
ENSG00000185168 ENSG00000186184 ENSG00000186301 ENSG00000186369 ENSG00000186448 ENSG00000186854 ENSG00000188002 ENSG00000188086 ENSG00000188185 ENSG00000188365 ENSG00000188646 ENSG00000189348 ENSG00000196096 ENSG00000196295 ENSG00000196605 ENSG00000196741 ENSG00000196951 ENSG00000197182 ENSG00000197536 ENSG00000197912 ENSG00000197943 ENSG00000198106 ENSG00000198211 ENSG00000198454 ENSG00000198788
ENSG00000198948 ENSG00000200084 ENSG00000203321 ENSG00000203441 ENSG00000203497 ENSG00000203546 ENSG00000203616 ENSG00000203706 ENSG00000203709 ENSG00000203761 ENSG00000203804 ENSG00000204003 ENSG00000204055 ENSG00000204060 ENSG00000204121 ENSG00000204434 ENSG00000204685 ENSG00000204791 ENSG00000204860 ENSG00000204894 ENSG00000205360 ENSG00000205361 ENSG00000205534 ENSG00000205622 ENSG00000206120
ENSG00000206145 ENSG00000206168 ENSG00000206549 ENSG00000206828 ENSG00000211682 ENSG00000211683 ENSG00000212541 ENSG00000212978 ENSG00000213003 ENSG00000213126 ENSG00000213133 ENSG00000213159 ENSG00000213160 ENSG00000213177 ENSG00000213197 ENSG00000213204 ENSG00000213277 ENSG00000213297 ENSG00000213352 ENSG00000213386 ENSG00000213453 ENSG00000213514 ENSG00000213612 ENSG00000213888 ENSG00000213904
ENSG00000213946 ENSG00000213999 ENSG00000214018 ENSG00000214265 ENSG00000214347 ENSG00000214559 ENSG00000214646 ENSG00000214796 ENSG00000214812 ENSG00000214815 ENSG00000214826 ENSG00000214867 ENSG00000214900 ENSG00000215006 ENSG00000215023 ENSG00000215067 ENSG00000215154 ENSG00000215326 ENSG00000215440 ENSG00000215447 ENSG00000215448 ENSG00000215464 ENSG00000215493 ENSG00000215734 ENSG00000215790
ENSG00000215802 ENSG00000215838 ENSG00000215878 ENSG00000215909 ENSG00000216307 ENSG00000216723 ENSG00000216775 ENSG00000217314 ENSG00000217372 ENSG00000217643 ENSG00000217801 ENSG00000217805 ENSG00000217825 ENSG00000218018 ENSG00000218175 ENSG00000218586 ENSG00000218672 ENSG00000218902 ENSG00000218976 ENSG00000219294 ENSG00000219682 ENSG00000219891 ENSG00000220347 ENSG00000220483 ENSG00000220666
ENSG00000220745 ENSG00000220804 ENSG00000220884 ENSG00000221857 ENSG00000221990 ENSG00000222439 ENSG00000223473 ENSG00000223475 ENSG00000223478 ENSG00000223519 ENSG00000223558 ENSG00000223635 ENSG00000223653 ENSG00000223669 ENSG00000223725 ENSG00000223734 ENSG00000223745 ENSG00000223768 ENSG00000223799 ENSG00000223813 ENSG00000223897 ENSG00000223935 ENSG00000223973 ENSG00000224032 ENSG00000224040
ENSG00000224043 ENSG00000224066 ENSG00000224086 ENSG00000224093 ENSG00000224157 ENSG00000224167 ENSG00000224172 ENSG00000224311 ENSG00000224441 ENSG00000224448 ENSG00000224467 ENSG00000224476 ENSG00000224497 ENSG00000224505 ENSG00000224570 ENSG00000224614 ENSG00000224616 ENSG00000224620 ENSG00000224629 ENSG00000224647 ENSG00000224656 ENSG00000224680 ENSG00000224713 ENSG00000224758 ENSG00000224786
ENSG00000224807 ENSG00000224829 ENSG00000224888 ENSG00000224897 ENSG00000224916 ENSG00000224961 ENSG00000224988 ENSG00000225028 ENSG00000225138 ENSG00000225173 ENSG00000225194 ENSG00000225205 ENSG00000225234 ENSG00000225259 ENSG00000225292 ENSG00000225302 ENSG00000225398 ENSG00000225402 ENSG00000225407 ENSG00000225446 ENSG00000225506 ENSG00000225511 ENSG00000225513 ENSG00000225521 ENSG00000225640
ENSG00000225650 ENSG00000225675 ENSG00000225693 ENSG00000225741 ENSG00000225774 ENSG00000225806 ENSG00000225813 ENSG00000225850 ENSG00000225880 ENSG00000225905 ENSG00000225928 ENSG00000225931 ENSG00000225969 ENSG00000225975 ENSG00000225978 ENSG00000225979 ENSG00000226074 ENSG00000226142 ENSG00000226200 ENSG00000226239 ENSG00000226314 ENSG00000226355 ENSG00000226386 ENSG00000226419 ENSG00000226427
ENSG00000226435 ENSG00000226465 ENSG00000226510 ENSG00000226557 ENSG00000226745 ENSG00000226747 ENSG00000226767 ENSG00000226803 ENSG00000226819 ENSG00000226853 ENSG00000226856 ENSG00000226864 ENSG00000226886 ENSG00000226912 ENSG00000226944 ENSG00000226954 ENSG00000226986 ENSG00000226987 ENSG00000227036 ENSG00000227068 ENSG00000227087 ENSG00000227110 ENSG00000227113 ENSG00000227195 ENSG00000227203
ENSG00000227262 ENSG00000227370 ENSG00000227398 ENSG00000227417 ENSG00000227438 ENSG00000227491 ENSG00000227492 ENSG00000227513 ENSG00000227540 ENSG00000227543 ENSG00000227556 ENSG00000227589 ENSG00000227671 ENSG00000227702 ENSG00000227728 ENSG00000227742 ENSG00000227775 ENSG00000227799 ENSG00000227803 ENSG00000227946 ENSG00000227953 ENSG00000228015 ENSG00000228037 ENSG00000228043 ENSG00000228144
ENSG00000228146 ENSG00000228175 ENSG00000228201 ENSG00000228262 ENSG00000228265 ENSG00000228274 ENSG00000228293 ENSG00000228305 ENSG00000228323 ENSG00000228327 ENSG00000228348 ENSG00000228350 ENSG00000228393 ENSG00000228404 ENSG00000228432 ENSG00000228450 ENSG00000228525 ENSG00000228616 ENSG00000228624 ENSG00000228683 ENSG00000228685 ENSG00000228695 ENSG00000228709 ENSG00000228782 ENSG00000228791
ENSG00000228816 ENSG00000228903 ENSG00000228957 ENSG00000228998 ENSG00000229037 ENSG00000229068 ENSG00000229081 ENSG00000229167 ENSG00000229259 ENSG00000229299 ENSG00000229367 ENSG00000229388 ENSG00000229511 ENSG00000229539 ENSG00000229582 ENSG00000229658 ENSG00000229666 ENSG00000229672 ENSG00000229703 ENSG00000229715 ENSG00000229758 ENSG00000229766 ENSG00000229785 ENSG00000229827 ENSG00000229853
ENSG00000229862 ENSG00000229931 ENSG00000229947 ENSG00000230005 ENSG00000230084 ENSG00000230091 ENSG00000230104 ENSG00000230122 ENSG00000230138 ENSG00000230140 ENSG00000230157 ENSG00000230185 ENSG00000230204 ENSG00000230216 ENSG00000230306 ENSG00000230337 ENSG00000230415 ENSG00000230500 ENSG00000230530 ENSG00000230555 ENSG00000230641 ENSG00000230658 ENSG00000230690 ENSG00000230695 ENSG00000230769
ENSG00000230796 ENSG00000230866 ENSG00000230910 ENSG00000230914 ENSG00000230955 ENSG00000231154 ENSG00000231160 ENSG00000231170 ENSG00000231188 ENSG00000231208 ENSG00000231294 ENSG00000231304 ENSG00000231381 ENSG00000231441 ENSG00000231550 ENSG00000231655 ENSG00000231668 ENSG00000231703 ENSG00000231711 ENSG00000231715 ENSG00000231770 ENSG00000231793 ENSG00000231827 ENSG00000231840 ENSG00000231856
ENSG00000231881 ENSG00000231920 ENSG00000232065 ENSG00000232098 ENSG00000232104 ENSG00000232115 ENSG00000232121 ENSG00000232202 ENSG00000232218 ENSG00000232229 ENSG00000232265 ENSG00000232273 ENSG00000232320 ENSG00000232352 ENSG00000232406 ENSG00000232454 ENSG00000232480 ENSG00000232504 ENSG00000232549 ENSG00000232553 ENSG00000232600 ENSG00000232725 ENSG00000232824 ENSG00000232912 ENSG00000232943
ENSG00000233008 ENSG00000233047 ENSG00000233098 ENSG00000233203 ENSG00000233255 ENSG00000233313 ENSG00000233328 ENSG00000233352 ENSG00000233396 ENSG00000233483 ENSG00000233491 ENSG00000233529 ENSG00000233547 ENSG00000233613 ENSG00000233656 ENSG00000233691 ENSG00000233766 ENSG00000233797 ENSG00000233806 ENSG00000233825 ENSG00000233827 ENSG00000233850 ENSG00000233871 ENSG00000233902 ENSG00000233915
ENSG00000233937 ENSG00000234008 ENSG00000234043 ENSG00000234107 ENSG00000234233 ENSG00000234259 ENSG00000234336 ENSG00000234350 ENSG00000234352 ENSG00000234356 ENSG00000234476 ENSG00000234494 ENSG00000234509 ENSG00000234515 ENSG00000234535 ENSG00000234595 ENSG00000234629 ENSG00000234647 ENSG00000234664 ENSG00000234678 ENSG00000234685 ENSG00000234688 ENSG00000234690 ENSG00000234695 ENSG00000234699
ENSG00000234709 ENSG00000234771 ENSG00000234789 ENSG00000234872 ENSG00000234967 ENSG00000235010 ENSG00000235013 ENSG00000235021 ENSG00000235042 ENSG00000235051 ENSG00000235079 ENSG00000235084 ENSG00000235108 ENSG00000235120 ENSG00000235159 ENSG00000235189 ENSG00000235214 ENSG00000235237 ENSG00000235290 ENSG00000235316 ENSG00000235363 ENSG00000235415 ENSG00000235501 ENSG00000235513 ENSG00000235663
ENSG00000235672 ENSG00000235734 ENSG00000235748 ENSG00000235790 ENSG00000235910 ENSG00000235924 ENSG00000235944 ENSG00000236008 ENSG00000236017 ENSG00000236153 ENSG00000236165 ENSG00000236200 ENSG00000236244 ENSG00000236255 ENSG00000236269 ENSG00000236278 ENSG00000236440 ENSG00000236514 ENSG00000236519 ENSG00000236527 ENSG00000236540 ENSG00000236542 ENSG00000236591 ENSG00000236617 ENSG00000236643
ENSG00000236658 ENSG00000236677 ENSG00000236816 ENSG00000236894 ENSG00000237004 ENSG00000237021 ENSG00000237026 ENSG00000237126 ENSG00000237130 ENSG00000237249 ENSG00000237259 ENSG00000237276 ENSG00000237301 ENSG00000237380 ENSG00000237436 ENSG00000237438 ENSG00000237499 ENSG00000237517 ENSG00000237557 ENSG00000237580 ENSG00000237669 ENSG00000237716 ENSG00000237753 ENSG00000237784 ENSG00000237854
ENSG00000237879 ENSG00000237945 ENSG00000237980 ENSG00000238045 ENSG00000238058 ENSG00000238123 ENSG00000238132 ENSG00000238150 ENSG00000238164 ENSG00000238166 ENSG00000238188 ENSG00000238268 ENSG00000238279 ENSG00000238287 ENSG00000239280 ENSG00000239435 ENSG00000239443 ENSG00000239445 ENSG00000239523 ENSG00000239569 ENSG00000239809 ENSG00000239872 ENSG00000239899 ENSG00000239941 ENSG00000239969
ENSG00000240006 ENSG00000240027 ENSG00000240050 ENSG00000240063 ENSG00000240338 ENSG00000240359 ENSG00000240429 ENSG00000240790 ENSG00000241043 ENSG00000241411 ENSG00000241572 ENSG00000241622 ENSG00000241913 ENSG00000241946 ENSG00000241990 ENSG00000242073 ENSG00000242136 ENSG00000242242 ENSG00000242337 ENSG00000242411 ENSG00000242598 ENSG00000242613 ENSG00000242797 ENSG00000243022 ENSG00000243024
ENSG00000243038 ENSG00000243193 ENSG00000243501 ENSG00000243696 ENSG00000243766 ENSG00000244036 ENSG00000244153 ENSG00000244300 ENSG00000244461 ENSG00000244490 ENSG00000244513 ENSG00000244560 ENSG00000244573 ENSG00000244627 ENSG00000244649 ENSG00000244676 ENSG00000244879 ENSG00000245059 ENSG00000245156 ENSG00000245281 ENSG00000245322 ENSG00000245468 ENSG00000245526 ENSG00000245552 ENSG00000245694
ENSG00000245750 ENSG00000245768 ENSG00000245904 ENSG00000245910 ENSG00000245958 ENSG00000246095 ENSG00000246100 ENSG00000246250 ENSG00000246263 ENSG00000246323 ENSG00000246334 ENSG00000246560 ENSG00000246575 ENSG00000246877 ENSG00000246889 ENSG00000246982 ENSG00000247199 ENSG00000247317 ENSG00000247324 ENSG00000247373 ENSG00000247381 ENSG00000247699 ENSG00000248015 ENSG00000248050 ENSG00000248092
ENSG00000248101 ENSG00000248121 ENSG00000248161 ENSG00000248235 ENSG00000248275 ENSG00000248340 ENSG00000248491 ENSG00000248503 ENSG00000248587 ENSG00000248668 ENSG00000248727 ENSG00000248766 ENSG00000248861 ENSG00000248909 ENSG00000248916 ENSG00000248925 ENSG00000249085 ENSG00000249141 ENSG00000249149 ENSG00000249240 ENSG00000249249 ENSG00000249286 ENSG00000249494 ENSG00000249572 ENSG00000249669
